# superficial stratum of TG

Organism: Mus musculus (genes given as human orthologs)
Source: Harmonizome dataset Allen Brain Atlas Adult Mouse Brain Tissue Gene Expression Profiles
Set type: tissue
Association: gene-tissue associations by differential expression of gene across tissues
Measurement: gene expression by in situ hybridization

High expression (307):
RBP3, RNASE11, OPLAH, UBE2M, CHCHD3, TBX22, EIF3L, MFN2, C2CD4C, CLP1, FCRL1, LCT, MLYCD, ZNF467, RRAS2, KBTBD4, ST18, INAVA, CCR2, MPL, LRRC69, PLPP7, RNF141, PAPLN, NUP58,
SLC5A12, MCM6, PCMTD2, ELP1, MS4A3, CXXC1, RSPH14, ZNF689, GLIS3, MRC1, TNFRSF14, RPL27, CHLSN, CCDC17, ZNF260, CCDC169-SOHLH2, PDE6C, GPR179, GANAB, RNF122, KLB, TLCD2, NSUN7, SLC7A11, MYF5,
ZFPM2, RAMP1, UBQLN2, DYDC1, BPTF, NFKB2, OR6N1, SLC25A29, MFSD1, TTLL10, CHCHD4, TPH1, MED17, GPR161, FYCO1, SLITRK3, C19orf18, GC, RAB28, BHLHE40, MZT1, RWDD3, ATP5MC1, MUSTN1, ZFP37,
ZNF512B, LOXL2, RPRD1A, NTNG2, ZBTB17, GDF15, EPHA6, C7, USP4, RASL10A, SLC38A5, ELMO2, SYS1, DDX24, SEC14L3, PROX1, RLN3, LPXN, TEX55, SCRT2, FZD6, LGALS4, ELP2, MBD3, P4HB,
TANC1, PRDM5, CXorf66, KPNA4, ELMO3, ID3, PCED1B, SMC1A, SEC11A, NID1, SLC6A13, DCAF13, UCHL3, SMC2, MYOC, RS1, RBPMS, PRDM2, GMPR, ACVRL1, ATXN1, ZHX1, OXGR1, CD68, ADAP2,
GTF2F1, PKHD1, AMHR2, BCLAF3, DNAJC5G, TEX11, TMPRSS7, ZFTA, CTSA, UBXN1, CNNM1, SBF1, SLC22A6, PPP1R11, LYST, SERPINF2, ARPC5L, FUCA1, LOC152586, UGT2A1, EYA1, PDE4DIP, TST, DENND4C, ABCA12,
KCND1, TRIM21, MMP14, SYDE1, OR3A3, CIITA, CRISP1, ZC4H2, PRSS45P, COLEC10, COPZ2, NUDT13, ANXA10, WWTR1, TDO2, CCL25, ZBTB10, ID1, TRMT9B, RUMY1, TTC4, NET1, TIMM9, EFTUD2, ZNF558,
POP1, DCLK1, ZNF496, FBXO25, RPL17, DUSP4, FCGRT, ZCCHC7, RPS14, CTSF, NEUROD4, COL8A1, PLCG1, GPC4, UACA, SLIT3, DDX41, RHCG, HECA, YIPF7, TBC1D21, KIAA0232, OSR2, TCF12, PIAS2,
PUS10, NDUFS4, TRIM55, CFAP57, OMP, FBXO47, B9D1, MTHFD1, C12orf57, PIKFYVE, WDR17, ITM2A, DNAJC5B, COP1, OR4N5, ARRB2, PDS5A, ACTN2, MYCBP, CDC23, SLC39A8, NDUFS3, TMEM200A, IZUMO1, FAM174A,
MIB2, CDH24, VWF, ABCC4, SELENBP1, ABCB10, CD69, NUDT19, EIF4E3, FPR2, MPI, SF3A3, ARHGAP12, ANPEP, CTDSPL2, C1S, PAF1, CST7, CDH19, SOX14, SREK1, LYZ, TNFAIP6, ST6GALNAC3, TMEM177,
ZCCHC24, UNC13D, NEK8, STON1, SPDEF, CPLX3, FRY, RBL2, RFX6, TNFAIP2, PTCHD3, SLC35F4, RBM6, PAX3, DSP, LCN10, COL1A2, SLC4A7, APH1B, SLC13A4, WIPI1, CYP7B1, CCDC178, CCDC51, C19orf67,
NADK2, CSRP2, TMC7, SNX25, COL4A3, MMP2, P2RX2, SLC25A41, SLF2, SORBS1, SUCLG2, HAGH, ITGA7, CCDC12, KLRG2, KNTC1, CD14, RSAD2, KCNH8, ATP9B, WASF3, THBS1, DIDO1, PCDHB8, IQGAP2,
SHPRH, KRTAP15-1, ENPP1, RXFP1, EPHA7, UNC45B, LGI4

Low expression (337):
BACE2, GASK1A, MUC13, GRIN3B, B3GNT8, SNX8, CFAP68, NAT8B, POPDC2, LIAS, SLCO5A1, FGF19, WNT7A, CRLS1, P2RX3, OS9, IL22RA1, MEP1A, GSTCD, ADM, RNPEPL1, CYTIP, ARHGAP5, GALNT4, WNT4,
UPP2, SPACA1, DNAJC16, LEO1, NBR1, NR5A1, MSLN, PTGER2, MARCO, SEMA3A, NAPEPLD, ITGB1BP1, GLS, PELI3, ZNF503, CASK, GPR84, CCL28, GOLGA4, D2HGDH, PCYT1B, ZNF394, PLET1, ABRACL, EPS8L3,
MPEG1, ALPK2, HARS1, TMEM45B, YBX2, CDCA7, FANCG, MVD, WNT3, SRPX, TNFRSF8, ACADS, ITGA3, SBSN, CLDN8, ABCD4, CCDC146, UBE2F, ABCB11, CDC34, RHEBL1, RFTN2, ART3, TECTA, ENOX2,
NXPE4, RTP1, TGFBR1, TCAIM, LMX1B, UGT2B17, TSLIG3B, SEMA5B, ZKSCAN8, NCAPG, RNF224, FLT3LG, SYT4, RNF222, MRPL46, FGL1, ENSA, POLD2, FAM149B1, GNMT, CNR2, AURKB, TXN, MRPL41, FBP2,
ABHD2, TRMT10A, LRMDA, PFKFB2, CABLES1, NDUFAF1, ZFAND5, SH3BP5L, CDA, ABCC9, ALDH1L2, FOXD3, PHF6, UBE2G2, BPI, UBL4A, ADAM2, MEPE, MRPL32, ODF2L, CCDC182, E4F1, RRAD, C5orf63, MCM4,
SLC45A2, HEXD, YEATS2, FIMP1, DCPH1, GCNT1, POLR2C, CCDC34, CDCA2, CRABP1, F7, PLBD1, JAML, HLCS, VPS72, CHST10, SCN4A, TSSK3, TCF15, CYTH2, ZNF750, DBH, PCDHGA2, EFL1, OR2T8,
MORC4, L2HGDH, NFIL3, RDH12, ZC3H8, ACOT8, ACACB, ELF2, METTL24, SUPT6H, COL4A2, TSPEAR, EIF2A, IGF1, TRIM27, ZCCHC4, COL24A1, CCR9, ADAMTS5, FGF5, FKBP11, TAF4B, ACAP1, NELFE, PKP3,
CCL22, DPEP3, SH2B2, ANXA4, STAT2, HARS2, TIMM50, DERA, RCOR1, TMCC2, RGS3, PPOX, ZNF595, GLG1, CRP, FABP5, TNN, CPNE2, CLDN9, USP16, LDHD, EPM2A, APOBEC4, ALLC, EXPH5,
NAALAD2, ALK, SLC6A2, CCRL2, SYTL5, PPP1R3G, LSM2, COQ8B, ALKBH1, BRPF3, VAT1, RCC1L, C1orf116, STEAP1, APOM, LAD1, MGAT4A, SNRNP27, EIF6, GPR45, SLC10A7, EMP3, RCCD1, TBXAS1, NPAT,
ERICH6, MNX1, HCRT, PAFAH2, HPGDS, SOX11, INHBA, SLC41A3, COL18A1, LARS2, SPRYD4, CLDN14, MRPS23, IPO13, BOLL, DYNLT4, TBX15, ASCC3, NEGR1, ZDHHC4, SPOUT1, RPL7L1, MLF1, CCDC137, KGD4,
CNOT1, GDAP2, TAS1R2, ASB5, ME2, ACTN4, INTS2, CMTM7, VWA5A, SCAMP4, CDCP2, GSTA3, DLX1, EXOSC6, HOXB8, KIF18A, RADIL, ACTL6A, MS4A6A, SLAMF7, CDC42EP5, PCMTD1, SHISAL2B, RPH3AL, KRT18,
TGFBRAP1, GTF2H4, SCPEP1, EZR, EDAR, CCDC83, AP3S2, PEX5, PCNA, OTOL1, LOC81691, UBE2Q1, TMEM240, FBXL8, TMEM245, KLK7, UBE2L6, CREB3L2, ITGB3, ST6GALNAC4, HACD1, VKORC1L1, CA13, DACH2, PDCL,
PLIN1, KCNJ12, GALK2, PTGR2, CEP152, SLC22A14, RNF128, CD320, LRIT2, IMPA2, DNAH10, PAICS, POPDC3, GPATCH1, CA7, EIF4EBP1, GABPA, SERINC4, BLOC1S1, CHST9, GLOD5, RABL2A, ACADSB, PCTP, KRTCAP2,
CRISP2, GEM, TTLL3, COMTD1, RRM2B, EPB42, ABCC1, ZDHHC1, LDLRAD3, IL18BP, SDR42E1, PTPRM
